Transcription factor: DLX6 (distal-less homeobox 6)
Species: Homo sapiens
Database: ChEA3 tissue library, retina
Content: genes co-expressed with the factor in samples of this tissue

Co-expressed genes (300):
PPP1R11P1, RP11-331O9.2, IGHV3OR15-7, IPCEF1, OR7E121P, PDLIM1P2, IGHV1-12, TMED11P, MTND2P31, RP11-1217F2.19, MTCO2P24, RP11-449H3.1, MTND2P39, TRAV9-2, OR4A5, TXNDC2, RP11-511P7.4, OR5BE1P, RP11-328C8.2, MTND4P17, MTND3P7, RP11-864N7.1, MTATP6P13, OOSP2, IGLV2-11,
MTND4LP3, OR10Q2P, FPR2, RP11-510I21.1, RP11-313I2.7, IGLV2-14, IQCF5, HSPA8P13, OR5AM1P, KLHL2P1, MTND1P35, KLK14, TRIM60P19, RP11-304C12.4, OR7E106P, RP11-463C8.5, AC005077.8, CDC27P3, RP11-146P2.1, RP11-69H7.2, MMP20, MTND6P10, RP11-696N14.3, MTND2P9, MTCYBP12,
CIB3, MTND4P33, RP11-101E19.7, OR2B11, CABYRP1, RP11-178C3.6, CYP2G1P, SUN5, CLCN1, SPATA31D3, TRAV8-7, RP4-614C10.3, SEMG2, AC113618.2, OR6X1, LUZP4P1, PTPN7, MTCO2P17, ARGFXP2, RP11-266L9.1, RP11-552O4.2, GRIP2, RP11-344N17.15, RP11-79M21.3, AL133244.1,
SERBP1P1, KLHL10, TRBV14, ST13P5, TPRG1, TRPV5, AC115283.1, MTND4LP10, IGLV2-23, DEFB129, UGT3A1, CUBNP2, FTH1P10, C8A, CYLC1, ANP32AP1, LY6G6C, ACSM1, CAGE1, CCL19, AC009480.4, MAGEA9B, RP11-812E19.13, VIL1, AKAP17BP,
BEND2, FAM9B, IGKV2D-30, KIR2DL1, AC097499.2, TAS2R40, ACTR3BP3, TRIM51FP, AC015922.5, EEF1GP6, SRRM1P3, RTL9, MTCO3P5, DNM1P34, OR51H1, TRIM15, CYP2AB1P, LYPD8, RP11-365P13.6, IGKV1D-37, MCEMP1, CDX2, RP13-157F18.2, RP13-644M16.3, LINC03041,
FSHB, HNRNPA1P67, OR7E105P, CCR5, ANP32BP1, HNRNPA3P3, SLC28A1, PRAMEF32P, IGHV5-51, MTND4LP22, HSPD1P3, HSPE1P10, IGKV1-17, LA16C-60G3.7, RP11-568G20.2, IGKV5-2, MMP13, IL17A, AC107081.1, IGKV1OR22-1, RP11-438P9.2, AC004019.10, ATP8A2P3, GOLGA6L17P, RP11-548K12.1,
TNFSF8, KRT83, MRRFP1, RP1-102E24.6, MTND6P5, KLK4, RP3-359N14.1, MARK2P11, IGHVII-23-1, IL2RB, RPL36AP10, MYO5BP1, OR4A11P, INGX, RP4-633H17.2, ACTBP9, RP4-775C13.1, MTND4LP2, TMPRSS6, HNRNPA1P42, RP4-592A1.2, AC007238.1, CTD-3051L14.14, IGBP1P5, POTEB3,
MTND4P30, SPATA31C1, NPIPB11, RP4-742C19.12, RPS7P12, LRRC53, PRR9, IGKJ4, MTND4P10, SNRPGP11, DPEP2, OR10P1, IGHVII-20-3, TSPY5P, MIPEPP2, RSL24D1P2, CALHM1, AIF1, HMGA1P6, MTND5P7, OR4C15, MTND4P31, AC136616.1, HSPD1P2, KLF3P2,
SPINK8, ACTBP1, GPR3, MTND6P12, MTCO2P9, CTD-2160D9.1, OR11H13P, GOLGA6D, AC108868.3, HNRNPA1P37, DNAJA1P6, IGHG3, MTCO2P20, RPL3P12, BAK1P1, GAPDHP15, USP24P1, OR8H2, SNRPGP12, ATP8A2P1, ALLC, OR13F1, RP11-104C4.2, OR4C7P, RP11-163O19.16,
HNRNPA1P65, HNRNPA1P12, NF1P10, AC106883.1, C8orf74, CD200R1L, GLULP3, REG3G, IGHV3-73, TNFSF14, SPDYE7P, C11orf21, SHC1P2, RP11-259P15.1, RPA2P2, HDGFL1, RP11-416L21.1, CHRNA9, CCDC169-SOHLH2, OR8U1, RPL32P34, RP11-955H22.2, GATA1, ADAM20P3, AP000593.6,
RP11-558F24.2, CXADRP3, NTF6A, RP11-382N13.1, RP11-560A7.1, ZNF479, RP11-697E23.1, RP1-43O17.1, FRG2IP, RP11-453N3.7, RP5-937E21.1, TRMT112P1, RP11-417L14.1, OR7E46P, Z95114.7, VN1R66P, BNIP3P35, SETP11, KRTAP13-1, HMGB3P27, OR10D3, AC008850.3, HNRNPA1P71, RP11-1072N2.2, GAPDHP27,
RP3-428A13.1, OR5D14, POM121L8P, IGHV3-63, MTCO2P8, ADGRE3, RPS2P44, RP5-836E8.1, OR10H1, AC016561.1, MTND3P17, OR5BN2P, CTD-2314B22.2, CCNB1IP1P3, OR5G1P, GPBAR1, RP11-613F22.7, RP3-455E7.1, MAGEB18, AC005094.2, RP11-472E5.3, SRRM1P2, MRPS15P1, RP11-212J19.1, HNRNPA3P2
